DSIF complex
Macaca mulatta, Gene Ontology annotations

A heterodimeric protein complex formed of Spt4 and Spt5 proteins which is expressed in eukaryotes from yeast to man. DSIF is an inhibitory elongation factor that promotes RNA polymerase II transcriptional pausing, but can also stimulate transcriptional elongation under certain conditions, and may play a role in RNA processing via its physical association with mRNA capping enzymes.

Identifier: GO:0032044
Synonyms: 5,6-Dichloro-1-beta-D-ribofuranosylbenzimidazole sensitivity inducing factor complex; DRB sensitivity inducing factor complex; Spt4-Spt5 complex; Spt5-Spt4 complex
Parent terms: is a transcription elongation factor complex
Aspect: cellular component
Evidence codes: IBA biological aspect of ancestor; IEA electronic annotation

Genes annotated directly (2):
- SUPT4H1 (SPT4 homolog, DSIF elongation factor subunit): part of, IBA; IEA
- SUPT5H (SPT5 homolog, DSIF elongation factor subunit): part of, IBA; IEA
